# toll-like receptor 5 signaling pathway

Organism: Rattus norvegicus
Source: Gene Ontology annotations
Aspect: biological process
Evidence codes: IEA electronic annotation; ISO sequence orthology

The series of molecular signals initiated by a ligand binding to toll-like receptor 5.

Genes annotated directly (2):
- Myd88 (MYD88, innate immune signal transduction adaptor): involved in, IEA; ISO
- Tlr5 (toll-like receptor 5): involved in, ISO

Shown not to apply (1):
- Tirap (TIR domain containing adaptor protein): involved in, ISO

Identifier: GO:0034146
Synonyms: TLR5 signaling pathway; toll-like receptor 5 signalling pathway
Parent terms: is a cell surface toll-like receptor signaling pathway
